Organism: Aspergillus nidulans FGSC A4
Source: Gene Ontology annotations
Aspect: biological process
Evidence codes: IBA biological aspect of ancestor

Genes annotated directly (1):
- ANIA_04536 (serine/threonine-protein kinase): involved in, IBA

GO term: negative regulation of glycogen biosynthetic process
Any process that stops, prevents, or reduces the frequency, rate or extent of the chemical reactions and pathways resulting in the formation of glycogen.
Identifier: GO:0045719
Synonyms: down regulation of glycogen biosynthetic process; down-regulation of glycogen biosynthetic process; downregulation of glycogen biosynthetic process; negative regulation of glycogen anabolism; negative regulation of glycogen biosynthesis; negative regulation of glycogen formation
Parent terms: is a regulation of glycogen biosynthetic process; is a negative regulation of macromolecule biosynthetic process; is a negative regulation of glycogen metabolic process
Regulates: negatively regulates glycogen biosynthetic process
